# IL-17 signaling pathway

Organism: Mus musculus
Source: miEAA, KEGG mature

microRNAs (172):
mmu-let-7a-5p, mmu-let-7b-5p, mmu-let-7e-5p, mmu-let-7i-5p, mmu-miR-101a-3p, mmu-miR-106b-5p, mmu-miR-10a-5p, mmu-miR-10b-5p, mmu-miR-1187, mmu-miR-1192, mmu-miR-1195, mmu-miR-1198-5p, mmu-miR-1199-5p, mmu-miR-122-5p, mmu-miR-124-3p, mmu-miR-125a-5p, mmu-miR-125b-5p, mmu-miR-129-1-3p, mmu-miR-129-2-3p, mmu-miR-1306-5p, mmu-miR-132-3p, mmu-miR-134-5p, mmu-miR-136-5p, mmu-miR-138-5p, mmu-miR-140-5p,
mmu-miR-141-3p, mmu-miR-142a-3p, mmu-miR-143-3p, mmu-miR-143-5p, mmu-miR-144-3p, mmu-miR-146a-3p, mmu-miR-146a-5p, mmu-miR-146b-5p, mmu-miR-149-5p, mmu-miR-155-5p, mmu-miR-15a-5p, mmu-miR-16-5p, mmu-miR-17-5p, mmu-miR-181a-5p, mmu-miR-181b-5p, mmu-miR-188-3p, mmu-miR-1896, mmu-miR-190a-5p, mmu-miR-1927, mmu-miR-1942, mmu-miR-1946a, mmu-miR-1946b, mmu-miR-1955-3p, mmu-miR-1969, mmu-miR-19a-3p,
mmu-miR-1b-5p, mmu-miR-200b-3p, mmu-miR-200c-3p, mmu-miR-203-3p, mmu-miR-204-5p, mmu-miR-205-5p, mmu-miR-20a-5p, mmu-miR-212-3p, mmu-miR-216a-5p, mmu-miR-216b-5p, mmu-miR-21a-5p, mmu-miR-223-3p, mmu-miR-23a-3p, mmu-miR-23b-3p, mmu-miR-24-3p, mmu-miR-26a-5p, mmu-miR-26b-5p, mmu-miR-28a-5p, mmu-miR-290a-5p, mmu-miR-291b-3p, mmu-miR-292a-5p, mmu-miR-296-3p, mmu-miR-297a-5p, mmu-miR-297b-3p, mmu-miR-297b-5p,
mmu-miR-297c-5p, mmu-miR-298-5p, mmu-miR-29b-3p, mmu-miR-301b-3p, mmu-miR-3057-3p, mmu-miR-3064-5p, mmu-miR-3068-5p, mmu-miR-3075-5p, mmu-miR-3077-3p, mmu-miR-3079-5p, mmu-miR-3082-5p, mmu-miR-3085-3p, mmu-miR-3089-5p, mmu-miR-3095-5p, mmu-miR-3106-5p, mmu-miR-320-3p, mmu-miR-324-3p, mmu-miR-326-3p, mmu-miR-329-3p, mmu-miR-33-5p, mmu-miR-330-5p, mmu-miR-335-3p, mmu-miR-338-5p, mmu-miR-339-5p, mmu-miR-340-5p,
mmu-miR-344-3p, mmu-miR-3471, mmu-miR-3473c, mmu-miR-3475-3p, mmu-miR-34b-5p, mmu-miR-351-5p, mmu-miR-3572-3p, mmu-miR-362-3p, mmu-miR-362-5p, mmu-miR-378a-3p, mmu-miR-381-3p, mmu-miR-410-5p, mmu-miR-425-5p, mmu-miR-434-3p, mmu-miR-466a-3p, mmu-miR-466a-5p, mmu-miR-466b-3p, mmu-miR-466c-3p, mmu-miR-466d-3p, mmu-miR-466d-5p, mmu-miR-466e-3p, mmu-miR-466e-5p, mmu-miR-466f, mmu-miR-466f-3p, mmu-miR-466f-5p,
mmu-miR-466h-3p, mmu-miR-466h-5p, mmu-miR-466i-3p, mmu-miR-466i-5p, mmu-miR-466j, mmu-miR-466k, mmu-miR-466l-3p, mmu-miR-466l-5p, mmu-miR-466m-3p, mmu-miR-466m-5p, mmu-miR-466n-3p, mmu-miR-466n-5p, mmu-miR-466o-3p, mmu-miR-466p-3p, mmu-miR-466p-5p, mmu-miR-466q, mmu-miR-467f, mmu-miR-467g, mmu-miR-495-3p, mmu-miR-503-5p, mmu-miR-505-3p, mmu-miR-511-3p, mmu-miR-5114, mmu-miR-5119, mmu-miR-5124a,
mmu-miR-5133, mmu-miR-5135, mmu-miR-539-3p, mmu-miR-541-5p, mmu-miR-546, mmu-miR-665-3p, mmu-miR-669c-3p, mmu-miR-669f-3p, mmu-miR-669m-3p, mmu-miR-669m-5p, mmu-miR-694, mmu-miR-706, mmu-miR-709, mmu-miR-743a-3p, mmu-miR-743b-3p, mmu-miR-758-3p, mmu-miR-7b-5p, mmu-miR-871-5p, mmu-miR-873a-5p, mmu-miR-876-5p, mmu-miR-9-5p, mmu-miR-98-5p
